Organism: Homo sapiens
Source: RegNetwork

Targets (1):
- RNF4 (ring finger protein 4)

Regulator: GSC2 (goosecoid homeobox 2)
